Gene set: cerebellar cyst
Species: Homo sapiens
Database: Harmonizome dataset HPO Gene-Disease Associations
Link: http://compbio.charite.de/hpoweb/showterm?id=HP:0002350
Set type: phenotype
Association: gene-phenotype associations by mapping disease genes to disease phenotypes
Measurement: association by data aggregation

Genes (79):
AHDC1, KIF7, PSAT1, SMARCE1, SMARCB1, POMT2, ARID1A, EVC2, CHD7, OPHN1, B3GNT1, FTO, RXYLT1, NRAS, TMEM237, POMT1, POMGNT2, GLI3, B4GALT1, FKTN, CCDC22, DOCK6, PHGDH, SOX11, GPC4,
CDKN1C, TCTN2, CEP290, COL4A1, RPGRIP1, CEP57, OFD1, HYLS1, BUB1, POMGNT1, DOK7, TBC1D24, LAMA1, EBP, TMEM138, HRAS, EVC, CC2D2A, B9D1, DYNC2H1, TMEM67, TMEM231, PIEZO2, KCNQ1OT1, BUB1B,
FKRP, ARID1B, KRAS, AP1S2, WDPCP, B3GALNT2, GRM1, TMEM216, B9D2, RPGRIP1L, H19, POMK, DHCR7, LARGE1, WASHC5, ATP6V0A2, RAPSN, PLG, NSD1, NPHP3, BUB3, SEMA3E, GPC3, SMARCA4, FLVCR2,
ZSWIM6, CRPPA, MKS1, ASXL1
